Phenotype: Recurrent opportunistic infections
Species: Homo sapiens
Database: Human Phenotype Ontology gene annotations
Description: Increased susceptibility to opportunistic infections as manifested by recurrent episodes of infection by opportunistic agents, i.e., by microorganisms that do not usually cause disease in a healthy host, but are able to infect a host with a compromised immune system.
Identifier: HP:0005390
Synonyms: Frequent opportunistic infections
Parent terms: is a Recurrent infections; is a Opportunistic infection

Genes with this phenotype in their diseases (10):
- ADA (adenosine deaminase): T-B-NK- severe combined immunodeficiency due to adenosine deaminase deficiency (ORPHA:277, frequent)
- DCLRE1C (DNA cross-link repair 1C): T-B-NK+ severe combined immunodeficiency due to DCLRE1C deficiency (ORPHA:275, frequent)
- IL2RG (interleukin 2 receptor subunit gamma): T-B+NK- severe combined immunodeficiency due to gamma chain deficiency (ORPHA:276, frequent)
- IL7R (interleukin 7 receptor): immunodeficiency 104 (OMIM:608971)
- JAK3 (Janus kinase 3): T-B+NK- severe combined immunodeficiency due to JAK3 deficiency (ORPHA:35078, frequent)
- NHP2 (NHP2 ribonucleoprotein): dyskeratosis congenita, autosomal recessive 2 (OMIM:613987, 1/2)
- PNP (purine nucleoside phosphorylase): purine nucleoside phosphorylase deficiency (OMIM:613179)
- RAG1 (recombination activating 1): severe combined immunodeficiency, autosomal recessive, T cell-negative, B cell-negative, NK cell-positive (OMIM:601457)
- RAG2 (recombination activating 2): severe combined immunodeficiency, autosomal recessive, T cell-negative, B cell-negative, NK cell-positive (OMIM:601457)
- ZAP70 (zeta chain of T cell receptor associated protein kinase 70): Combined immunodeficiency due to ZAP70 deficiency (ORPHA:911, very frequent)
